microRNA set: GGCAGCG
Species: Sus scrofa
Database: miEAA, miRBase Seed family mature

microRNAs (1):
ssc-miR-885-3p
